Organism: Caenorhabditis elegans
Source: WormEnrichr library Coexpression Predicted GO Biological Process 2018
Set type: genes predicted for the term from their co-expression with genes already linked to it

Genes (200):
F26E4.3, ccep-290, sax-3, snf-1, sma-9, lgl-1, let-2, nphp-1, hch-1, nhr-3, unc-3, vab-1, uig-1, cdh-4, tub-2, clec-78, grdn-1, F47G4.4, ptrn-1, F43B10.1, gid-2, epi-1, twk-11, emb-9, sym-2,
lam-2, unc-33, C56G2.4, let-526, hst-3.2, lad-2, nab-1, egl-44, sdn-1, lin-17, Y67D8C.9, ceh-6, sup-37, pac-1, rpm-1, ceh-22, syg-1, ver-3, zfp-1, par-1, ttx-1, R09E10.5, rrc-1, myrf-2, dre-1,
ddr-1, unc-70, gck-4, unc-36, atgp-1, unc-82, ptp-3, pros-1, cfi-1, set-16, unc-86, ikb-1, deb-1, lin-11, pat-2, col-76, zag-1, daf-19, unc-16, zfh-2, twk-31, che-2, alg-1, unc-53, mab-20,
toca-1, cam-1, col-99, jph-1, src-1, syd-2, cwn-2, aqp-2, let-268, dsh-1, unc-112, apa-2, ebax-1, exc-5, unc-14, dgn-1, magi-1, gldi-7, spc-1, klc-2, syg-2, sma-1, unc-44, aex-3, dep-1,
zoo-1, lam-1, ftt-2, nsy-4, unc-5, ceh-34, set-30, mel-11, rhgf-2, hbl-1, atf-2, afd-1, F14B4.1, che-3, mks-3, hmr-1, mapk-15, cpna-5, slo-1, B0198.3, hlb-1, nid-1, lrp-2, dlg-1, tsp-14,
ten-1, aat-3, ast-1, vab-10, lin-10, rbc-1, lrch-1, sqt-3, dys-1, bicd-1, rgl-1, eps-8, apl-1, ceh-48, dyf-1, acy-1, smp-1, frm-2, egl-19, lit-1, exc-7, plx-1, let-4, syd-1, lgc-27,
lrk-1, gpb-1, mps-2, F11E6.8, cdh-3, chd-3, sdpn-1, cbp-1, T04B8.5, ldb-1, mig-10, unc-73, dpy-17, twf-2, jac-1, lin-59, tol-1, plx-2, efn-2, kin-29, tnt-3, acy-3, asd-2, unc-83, bug-1,
col-121, lim-7, egl-46, shn-1, crb-1, pat-4, pha-2, vab-3, unc-6, blmp-1, gap-2, unc-115, tln-1, jmjd-3.1, mig-6, fmi-1, bbs-2, madd-2, osm-12, mig-15, egl-30, sup-12, unc-68, F54D1.6, ajm-1

Gene set: regulation of dendrite extension (GO:1903859)
